# positive regulation of chemotaxis

Organism: Pseudomonas aeruginosa PAO1
Source: Gene Ontology annotations
Aspect: biological process
Evidence codes: IMP mutant phenotype

Any process that activates or increases the frequency, rate or extent of the directed movement of a motile cell or organism in response to a specific chemical concentration gradient.

Genes annotated directly (2):
- PA3345 (hypothetical protein): involved in, IMP PMID:16182517
- rpoS (RNA polymerase sigma factor RpoS): involved in, IMP PMID:15687221

Identifier: GO:0050921
Synonyms: up regulation of chemotaxis; up-regulation of chemotaxis; upregulation of chemotaxis
Parent terms: is a positive regulation of response to external stimulus; is a positive regulation of locomotion; is a regulation of chemotaxis
Regulates: positively regulates chemotaxis
